Papio sp.: curated Gene Ontology annotations
Source: UniProt-GOA
Evidence codes: ISS sequence or structural similarity

extracellular region (cellular component, GO:0005576)
- CD59 (CD59 glycoprotein): located in, ISS

plasma membrane (cellular component, GO:0005886)
- CD59: located in, ISS; is active in, ISS

estrogen metabolic process (biological process, GO:0008210)
- P80056 (Cytochrome P450 3A5): involved in, ISS

negative regulation of activation of membrane attack complex (biological process, GO:0001971)
- CD59: involved in, ISS

negative regulation of complement activation (biological process, GO:0045916)
- CD59: involved in, ISS

negative regulation of complement-dependent cytotoxicity (biological process, GO:1903660)
- CD59: involved in, ISS

vascular endothelial growth factor production (biological process, GO:0010573)
- TNF (Tumor necrosis factor): involved in, ISS

protein sequestering activity (molecular function, GO:0140311)
- CD59: enables, ISS
